Relations of Homo sapiens NOP58 in curated interaction databases, through Pathway Commons

NOP58 interacts with ACE2 (BioGRID) [PMID 36057605]; AGPS (BioGRID) [PMID 35271311]; AGR2 (BioGRID) [PMID 30575818]; ANLN (BioGRID) [PMID 31586073]; AP1S2 (IntAct/BioGRID) [PMID 26496610]; APEX1 (BioGRID) [PMID 34079125]; ARHGAP36 (IntAct/BioGRID) [PMID 32203420]; ARHGEF10L (BioGRID) [PMID 32203420]; ATP1A1 (BioGRID) [PMID 35681168]; AURKA (BioGRID) [PMID 32989298]; AURKB (BioGRID) [PMID 31586073]; B2M (IntAct) [PMID 28169297]; B9D2 (IntAct/BioGRID) [PMID 26638075]; BAP1 (BioGRID) [PMID 35446349]; BCOR (IntAct/BioGRID) [PMID 27505670]; BIRC3 (BioGRID) [PMID 30948266]; BMI1 (BioGRID) [PMID 24457600]; BOP1 (BioGRID) [PMID 22939629]; BRD3 (BioGRID) [PMID 30554943]; BRD4 (BioGRID) [PMID 30554943, 32416067]; BRD7 (BioGRID) [PMID 30940648]; BTF3 (BioGRID) [PMID 33644029]; CAND1 (IntAct/BioGRID) [PMID 21145461]; CBX1 (IntAct/BioGRID) [PMID 26496610]; CCDC8 (BioGRID) [PMID 24711643].
NOP58 interacts with CCND1 (BioGRID) [PMID 21654808]; CCNF (BioGRID) [PMID 33729478, 36114006]; CDC34 (BioGRID) [PMID 29564676]; CDK11A (IntAct/BioGRID) [PMID 23602568]; CDK15 (BioGRID) [PMID 23602568]; CDK20 (IntAct/BioGRID) [PMID 23602568]; CEP63 (IntAct/BioGRID) [PMID 35709258, 35989368]; CFTR (IntAct) [PMID 36012204]; CHCHD1 (BioGRID) [PMID 32877691]; CHD3 (BioGRID) [PMID 28977666]; CHD4 (BioGRID) [PMID 28977666, 32744500]; CHMP4C (BioGRID) [PMID 31586073]; CIAO1 (BioGRID) [PMID 37689310]; CIC (BioGRID) [PMID 29844126]; CIT (BioGRID) [PMID 31586073]; CLUH (BioGRID) [PMID 35831314]; COIL (BioGRID) [PMID 34079125]; COX15 (IntAct/BioGRID) [PMID 29128334]; CSNK2A1 (IntAct/BioGRID) [PMID 20797634, 22113938]; CTBP1 (IntAct) [PMID 31041561]; CUL3 (IntAct/BioGRID) [PMID 26949739, 35563538]; CUL4B (BioGRID) [PMID 30945288]; CUL7 (BioGRID) [PMID 24711643]; DCAF13 (BioGRID) [PMID 26344197, 29499938]; DCAF4 (BioGRID) [PMID 37689310].
NOP58 interacts with DCPS (BioGRID) [PMID 29478914]; DDRGK1 (BioGRID) [PMID 32160526, 32807901]; DDX18 (BioGRID) [PMID 26344197]; DDX21 (IntAct/DIP) [PMID 25470060]; DDX23 (BioGRID) [PMID 34079125]; DDX24 (BioGRID) [PMID 26344197]; DDX27 (BioGRID) [PMID 26344197]; DDX47 (BioGRID) [PMID 26344197]; DDX56 (BioGRID) [PMID 26344197]; DHX15 (BioGRID) [PMID 22939629, 26344197]; DKC1 (DIP/BioGRID) [PMID 22939629, 25470060, 26344197]; DLST (IntAct/BioGRID) [PMID 29128334]; DNAJC9 (BioGRID) [PMID 33957083]; DOT1L (BioGRID) [PMID 35850772]; E2F4 (BioGRID) [PMID 35253629]; EBNA1BP2 (BioGRID) [PMID 22939629]; ECT2 (BioGRID) [PMID 31586073]; EED (BioGRID) [PMID 24457600]; EFNA4 (BioGRID) [PMID 33961781]; EFTUD2 (BioGRID) [PMID 28515276]; EIF2S2 (BioGRID) [PMID 26344197]; EIF6 (BioGRID) [PMID 22939629]; EMC2 (BioGRID) [PMID 27342126]; EP300 (BioGRID) [PMID 33742100]; ESF1 (BioGRID) [PMID 26344197].
NOP58 interacts with ESR1 (IntAct/BioGRID) [PMID 21182205]; ESR2 (BioGRID) [PMID 29509190]; EZH2 (BioGRID) [PMID 27634302, 36517590]; FANCD2 (BioGRID) [PMID 31180492]; FBL (IntAct/DIP/BioGRID) [PMID 22939629, 25470060, 26186194, 26344197, 28514442, 29568061 and 4 more]; FBXW7 (BioGRID) [PMID 33658012]; FN1 (IntAct/BioGRID) [PMID 19738201]; FTSJ3 (BioGRID) [PMID 22939629, 26344197]; FZR1 (BioGRID) [PMID 33306668]; G3BP1 (BioGRID) [PMID 26777405]; GLYR1 (BioGRID) [PMID 26344197]; GNL1 (BioGRID) [PMID 26344197]; GNL3 (BioGRID) [PMID 22939629]; GNL3L (BioGRID) [PMID 26344197]; GRSF1 (BioGRID) [PMID 32877691]; GTPBP4 (BioGRID) [PMID 26344197]; H2AC4 (BioGRID) [PMID 27248496]; H2AC8 (BioGRID) [PMID 27248496]; H2BC3 (BioGRID) [PMID 27248496]; H3C1 (BioGRID) [PMID 36089195]; H3C10 (BioGRID) [PMID 36089195]; H3C11 (BioGRID) [PMID 36089195]; H3C12 (BioGRID) [PMID 36089195]; H3C2 (BioGRID) [PMID 36089195]; H3C3 (BioGRID) [PMID 36089195].
NOP58 interacts with H3C4 (BioGRID) [PMID 36089195]; H3C6 (BioGRID) [PMID 36089195]; H3C7 (BioGRID) [PMID 36089195]; H3C8 (BioGRID) [PMID 36089195]; H4C1 (BioGRID) [PMID 27248496, 30804502]; H4C11 (BioGRID) [PMID 27248496, 30804502]; H4C12 (BioGRID) [PMID 27248496, 30804502]; H4C13 (BioGRID) [PMID 27248496, 30804502]; H4C14 (BioGRID) [PMID 27248496, 30804502]; H4C15 (BioGRID) [PMID 27248496, 30804502]; H4C16 (BioGRID) [PMID 27248496, 30804502]; H4C2 (BioGRID) [PMID 27248496, 30804502]; H4C3 (BioGRID) [PMID 27248496, 30804502]; H4C4 (BioGRID) [PMID 27248496, 30804502]; H4C5 (BioGRID) [PMID 27248496, 30804502]; H4C6 (BioGRID) [PMID 27248496, 30804502]; H4C8 (BioGRID) [PMID 27248496, 30804502]; H4C9 (BioGRID) [PMID 27248496, 30804502]; HBP1 (BioGRID) [PMID 29911972]; HIF1AN (IntAct) [PMID 29426014]; HIPK4 (IntAct) [PMID 23602568]; HNRNPU (IntAct/BioGRID) [PMID 22939629, 26496610]; HSD17B10 (IntAct/BioGRID) [PMID 29128334]; HSPA1A (BioGRID) [PMID 32687490]; HSPA1B (BioGRID) [PMID 32687490].
NOP58 interacts with HSPA7 (BioGRID) [PMID 32687490]; HSPA8 (BioGRID) [PMID 32687490]; IFI16 (IntAct/BioGRID) [PMID 25665578]; IFRD2 (BioGRID) [PMID 26344197]; JUN (IntAct) [PMID 25609649]; KIF14 (BioGRID) [PMID 31586073]; KIF20A (BioGRID) [PMID 31586073]; KIF23 (BioGRID) [PMID 31586073]; KPNA1 (BioGRID) [PMID 26344197, 33961781, 35271311]; KPNA2 (BioGRID) [PMID 35271311]; KPNA6 (BioGRID) [PMID 26344197, 35271311]; KPNB1 (BioGRID) [PMID 35271311]; KRR1 (BioGRID) [PMID 26344197]; L3MBTL1 (IntAct/BioGRID) [PMID 27705803]; LARP7 (BioGRID) [PMID 26725010, 29845934]; LATS1 (BioGRID) [PMID 35941108]; LGALS9 (BioGRID) [PMID 31995728]; LIN28A (IntAct) [PMID 34816099]; LMNA (BioGRID) [PMID 25948554]; LMNB1 (BioGRID) [PMID 35271311]; LRRK2 (IntAct) [PMID 31046837]; MAD2L2 (BioGRID) [PMID 30154076]; MAFB (BioGRID) [PMID 31822558]; MALAT1 (BioGRID) [PMID 28973437]; MAP2K1 (IntAct/BioGRID) [PMID 31980649].
NOP58 interacts with MAP4 (BioGRID) [PMID 30217970]; MCM9 (BioGRID) [PMID 26300262, 26870752]; MECOM (BioGRID) [PMID 30462309]; MED12 (BioGRID) [PMID 27684187]; MED19 (IntAct) [PMID 15175163]; MED29 (IntAct) [PMID 15175163]; MED9 (IntAct) [PMID 15175163]; MEN1 (BioGRID) [PMID 35850772]; METTL14 (IntAct/BioGRID) [PMID 29507755, 36597993]; MKI67 (IntAct/BioGRID) [PMID 26949251]; MNDA (IntAct/BioGRID) [PMID 25665578]; MPHOSPH10 (BioGRID) [PMID 26344197]; MYC (BioGRID) [PMID 29467282, 30415952, 35013218, 36424410]; MYCN (BioGRID) [PMID 35013218]; MYLK2 (IntAct/BioGRID) [PMID 31980649]; NAF1 (BioGRID) [PMID 35831314]; NANOG (BioGRID) [PMID 26687479]; NAT10 (BioGRID) [PMID 26344197]; NCBP2 (IntAct) [PMID 32960270]; NCSTN (BioGRID) [PMID 22939629]; NEMP1 (IntAct/BioGRID) [PMID 28514442]; NGEF (BioGRID) [PMID 32203420]; NHP2 (BioGRID) [PMID 22939629]; NIFK (BioGRID) [PMID 22939629, 26344197, 34079125]; NMD3 (BioGRID) [PMID 26344197].
NOP58 interacts with NOC3L (BioGRID) [PMID 26344197]; NOC4L (BioGRID) [PMID 22939629, 26344197]; NOL6 (BioGRID) [PMID 26344197]; NOLC1 (BioGRID) [PMID 22939629, 26344197, 26399832]; NOP2 (BioGRID) [PMID 22939629, 26344197]; NOP56 (IntAct/BioGRID) [PMID 12777385, 17636026, 22939629, 26344197, 26496610, 34079125 and 2 more]; NOPCHAP1 (BioGRID) [PMID 33961781, 35271311]; NR2C2 (BioGRID) [PMID 30463901]; NTRK1 (BioGRID) [PMID 25921289]; NUDCD2 (BioGRID) [PMID 32665550]; NUFIP1 (IntAct/BioGRID) [PMID 17636026, 25404746, 35271311]; NUP153 (BioGRID) [PMID 35271311]; NUP43 (BioGRID) [PMID 37689310]; NUPR1 (BioGRID) [PMID 32780723]; OBSL1 (BioGRID) [PMID 24711643, 31343991]; OGT (BioGRID) [PMID 32994395]; PARP1 (BioGRID) [PMID 34079125]; PDHA1 (IntAct/BioGRID) [PMID 29128334]; PHB1 (BioGRID) [PMID 27025967]; PIH1D1 (IntAct/BioGRID) [PMID 17636026, 35271311]; PLEKHA4 (BioGRID) [PMID 31091453]; POC5 (IntAct) [PMID 30845169, 35709258]; POLR1A (BioGRID) [PMID 26399832]; POLR1E (BioGRID) [PMID 26344197, 34079125]; POLR1G (BioGRID) [PMID 34079125].
NOP58 interacts with POLR3F (BioGRID) [PMID 26344197]; POU5F1 (BioGRID) [PMID 26687479]; PPARG (BioGRID) [PMID 30699358]; PRC1 (BioGRID) [PMID 31586073]; PRDM16 (BioGRID) [PMID 30462309]; PRKN (BioGRID) [PMID 35256949, 35509820]; PRPF3 (BioGRID) [PMID 22939629]; PSKH2 (IntAct/BioGRID) [PMID 32707033]; PTEN (BioGRID) [PMID 31685992]; PUM3 (BioGRID) [PMID 26344197]; RAD18 (BioGRID) [PMID 31076518]; RAF1 (BioGRID) [PMID 36244648]; RASA4 (BIND) [PMID 15574333]; RBBP5 (BioGRID) [PMID 37689310]; RBM39 (BioGRID) [PMID 28302793]; RC3H1 (BioGRID) [PMID 30209976]; RC3H2 (BioGRID) [PMID 30209976]; RNF2 (BioGRID) [PMID 24457600]; RNF4 (BioGRID) [PMID 29180619]; RPAP3 (BioGRID) [PMID 35271311]; RPL10 (IntAct/BioGRID) [PMID 26496610]; RPL11 (BioGRID) [PMID 22939629]; RPL18A (BioGRID) [PMID 22939629, 26344197]; RPL19 (BioGRID) [PMID 22939629]; RPL30 (BioGRID) [PMID 22939629].
NOP58 interacts with RPL31 (BioGRID) [PMID 34079125]; RPL37A (BioGRID) [PMID 22939629]; RPL4 (BioGRID) [PMID 22939629]; RPL5 (BioGRID) [PMID 22939629]; RPL6 (BioGRID) [PMID 22939629]; RPL7 (BioGRID) [PMID 22939629]; RPLP0P6 (BioGRID) [PMID 22939629]; RPS11 (BioGRID) [PMID 22939629]; RPS13 (BioGRID) [PMID 22939629]; RPS14 (BioGRID) [PMID 22939629]; RPS15A (BioGRID) [PMID 22939629]; RPS24 (BioGRID) [PMID 22939629, 34079125]; RPS3A (BioGRID) [PMID 22939629]; RPS4X (BioGRID) [PMID 22939629]; RPS6 (BioGRID) [PMID 22939629, 34079125]; RPS7 (BioGRID) [PMID 22939629, 26344197]; RPS8 (BioGRID) [PMID 22939629]; RRP12 (BioGRID) [PMID 26344197]; RRP1B (IntAct) [PMID 20926688]; RRP9 (BioGRID) [PMID 33961781, 35271311]; RRS1 (BioGRID) [PMID 22939629]; RSL1D1 (BioGRID) [PMID 22939629]; RUVBL1 (IntAct/BioGRID) [PMID 17636026, 25404746, 28561026, 35271311]; RUVBL2 (IntAct/BioGRID) [PMID 17636026, 17643375, 28561026, 33961781, 35271311]; SART1 (BioGRID) [PMID 22939629].
NOP58 interacts with SCARB2 (IntAct/BioGRID) [PMID 30833792]; SCARNA22 (BioGRID) [PMID 22751105]; SCHIP1 (IntAct) [PMID 20195357]; SERPINH1 (IntAct/BioGRID) [PMID 30021884]; SIRT7 (BioGRID) [PMID 22586326, 26867678, 30540930]; SLX4 (BioGRID) [PMID 37071664]; SMN1 (BioGRID) [PMID 19928837]; SMN2 (BioGRID) [PMID 19928837]; SNORD13 (BioGRID) [PMID 33852194]; SNORD15B (BioGRID) [PMID 33852194]; SNORD22 (BioGRID) [PMID 33852194]; SNORD3A (BioGRID) [PMID 33852194]; SNRNP40 (BioGRID) [PMID 37689310]; SNRNP70 (BioGRID) [PMID 29802200]; SNU13 (IntAct/BioGRID) [PMID 22939629, 26344197, 30021884, 35271311]; SOX2 (BioGRID) [PMID 21280222, 34732716]; SPICE1 (IntAct/BioGRID) [PMID 26638075]; SPRTN (BioGRID) [PMID 33567341]; SS18 (IntAct) [PMID 20195357]; SSB (BioGRID) [PMID 35271311]; STAU1 (BioGRID) [PMID 30948266, 36232890]; STIP1 (BioGRID) [PMID 33239621]; SUMO2 (BioGRID) [PMID 20797634]; SUZ12 (BioGRID) [PMID 24457600]; TAF9 (IntAct) [PMID 17636026].
NOP58 interacts with TARDBP (BioGRID) [PMID 20020773]; TBL3 (BioGRID) [PMID 26344197]; TCOF1 (BioGRID) [PMID 26399832]; TGS1 (IntAct/BioGRID) [PMID 21522132, 33961781]; THUMPD2 (IntAct/BioGRID) [PMID 30021884]; TIPARP (BioGRID) [PMID 35439318]; TOMM70 (IntAct) [PMID 36217030]; TRIM11 (BioGRID) [PMID 34767673]; TRIM28 (BioGRID) [PMID 29955894, 32068487]; TRIM67 (BioGRID) [PMID 36215168]; TXNIP (BioGRID) [PMID 27437069]; U2AF1 (BioGRID) [PMID 22939629]; UBE2I (BioGRID) [PMID 20797634, 33852194]; UBE2O (BioGRID) [PMID 36273042]; UBE3A (BioGRID) [PMID 29511261]; UFL1 (BioGRID) [PMID 32807901]; URI1 (BioGRID) [PMID 27780869]; USP36 (BioGRID) [PMID 33852194]; UTP14A (BioGRID) [PMID 22939629, 26344197]; UTP15 (BioGRID) [PMID 26344197]; UTP20 (BioGRID) [PMID 26344197]; VAV3 (IntAct/BioGRID) [PMID 32203420]; VDAC1 (IntAct/BioGRID) [PMID 29128334]; WDR3 (BioGRID) [PMID 30217970]; WDR36 (BioGRID) [PMID 26344197].
NOP58 interacts with WDR5 (BioGRID) [PMID 33022573]; WDR76 (BioGRID) [PMID 27248496, 31353912]; WWP2 (BioGRID) [PMID 31048545]; XPC (IntAct) [PMID 34591642]; XPO1 (BioGRID) [PMID 26673895]; YBX1 (IntAct) [PMID 25497084]; ZBTB2 (BioGRID) [PMID 33301849]; ZC3H18 (BioGRID) [PMID 29298432]; ZNF330 (BioGRID) [PMID 34079125]; ZNF746 (BioGRID) [PMID 25315684]; ZNHIT3 (BioGRID) [PMID 25404746, 35271311]; ZNHIT6 (IntAct/BioGRID) [PMID 17636026, 35271311]; ZRANB1 (BioGRID) [PMID 35944360].
NOP58 is in a complex with ACTA2 (CORUM) [PMID 12777385]; ACTG2 (CORUM) [PMID 12777385]; BRIX1 (CORUM) [PMID 12777385]; DDX21 (CORUM) [PMID 12777385]; DHX9 (CORUM) [PMID 12777385]; EBNA1BP2 (CORUM) [PMID 12777385]; EEF1A1 (CORUM) [PMID 12777385]; EEF2 (CORUM) [PMID 12777385]; FBL (CORUM) [PMID 12777385]; GNL3 (CORUM) [PMID 12777385]; H1-10 (CORUM) [PMID 12777385]; H1-3 (CORUM) [PMID 12777385]; H2BC14 (CORUM) [PMID 12777385]; HNRNPA1 (CORUM) [PMID 12777385]; HNRNPM (CORUM) [PMID 12777385]; HNRNPU (CORUM) [PMID 12777385]; IGF2BP1 (CORUM) [PMID 12777385]; ILF2 (CORUM) [PMID 12777385]; ILF3 (CORUM) [PMID 12777385]; LUC7L2 (CORUM) [PMID 12777385]; LYAR (CORUM) [PMID 12777385]; MYBBP1A (CORUM) [PMID 12777385]; NAP1L1 (CORUM) [PMID 12777385]; NCL (CORUM) [PMID 12777385]; NOLC1 (CORUM) [PMID 12777385].
NOP58 is in a complex with NOP56 (CORUM) [PMID 12777385]; NPM1 (CORUM) [PMID 12777385]; PWP1 (CORUM) [PMID 12777385]; RBM28 (CORUM) [PMID 12777385]; RPL10 (CORUM) [PMID 12777385]; RPL10A (CORUM) [PMID 12777385]; RPL11 (CORUM) [PMID 12777385]; RPL12 (CORUM) [PMID 12777385]; RPL13 (CORUM) [PMID 12777385]; RPL13A (CORUM) [PMID 12777385]; RPL14 (CORUM) [PMID 12777385]; RPL15 (CORUM) [PMID 12777385]; RPL17 (CORUM) [PMID 12777385]; RPL18 (CORUM) [PMID 12777385]; RPL18A (CORUM) [PMID 12777385]; RPL19 (CORUM) [PMID 12777385]; RPL21 (CORUM) [PMID 12777385]; RPL22 (CORUM) [PMID 12777385]; RPL23 (CORUM) [PMID 12777385]; RPL23A (CORUM) [PMID 12777385]; RPL24 (CORUM) [PMID 12777385]; RPL26 (CORUM) [PMID 12777385]; RPL27 (CORUM) [PMID 12777385]; RPL27A (CORUM) [PMID 12777385]; RPL28 (CORUM) [PMID 12777385].
NOP58 is in a complex with RPL29 (CORUM) [PMID 12777385]; RPL3 (CORUM) [PMID 12777385]; RPL30 (CORUM) [PMID 12777385]; RPL31 (CORUM) [PMID 12777385]; RPL32 (CORUM) [PMID 12777385]; RPL35 (CORUM) [PMID 12777385]; RPL35A (CORUM) [PMID 12777385]; RPL36 (CORUM) [PMID 12777385]; RPL36A (CORUM) [PMID 12777385]; RPL37A (CORUM) [PMID 12777385]; RPL39 (CORUM) [PMID 12777385]; RPL4 (CORUM) [PMID 12777385]; RPL5 (CORUM) [PMID 12777385]; RPL6 (CORUM) [PMID 12777385]; RPL7 (CORUM) [PMID 12777385]; RPL7A (CORUM) [PMID 12777385]; RPL8 (CORUM) [PMID 12777385]; RPL9 (CORUM) [PMID 12777385]; RPL9P7 (CORUM) [PMID 12777385]; RPL9P8 (CORUM) [PMID 12777385]; RPLP0 (CORUM) [PMID 12777385]; RPLP1 (CORUM) [PMID 12777385]; RPLP2 (CORUM) [PMID 12777385]; RPS11 (CORUM) [PMID 12777385]; RPS12 (CORUM) [PMID 12777385].
NOP58 is in a complex with RPS13 (CORUM) [PMID 12777385]; RPS14 (CORUM) [PMID 12777385]; RPS15 (CORUM) [PMID 12777385]; RPS15A (CORUM) [PMID 12777385]; RPS16 (CORUM) [PMID 12777385]; RPS17 (CORUM) [PMID 12777385]; RPS18 (CORUM) [PMID 12777385]; RPS2 (CORUM) [PMID 12777385]; RPS23 (CORUM) [PMID 12777385]; RPS24 (CORUM) [PMID 12777385]; RPS29 (CORUM) [PMID 12777385]; RPS3A (CORUM) [PMID 12777385]; RPS6 (CORUM) [PMID 12777385]; RPS7 (CORUM) [PMID 12777385]; RPS8 (CORUM) [PMID 12777385]; RPS9 (CORUM) [PMID 12777385]; RSL1D1 (CORUM) [PMID 12777385]; SCYL2 (CORUM) [PMID 12777385]; SLC25A5 (CORUM) [PMID 12777385]; SNU13 (CORUM) [PMID 12777385]; SRP14 (CORUM) [PMID 12777385]; SRPK1 (CORUM) [PMID 12777385]; TCOF1 (CORUM) [PMID 12777385]; TOP1 (CORUM) [PMID 12777385]; TUBA1A (CORUM) [PMID 12777385].
NOP58 is in a complex with TUBB1 (CORUM) [PMID 12777385]; TUFM (CORUM) [PMID 12777385]; U2AF1 (CORUM) [PMID 12777385]; U2AF2 (CORUM) [PMID 12777385]; YBX1 (CORUM) [PMID 12777385].